# nephric duct, mesonephric portion

Organism: Mus musculus
Source: Alliance of Genome Resources curated wild-type expression
Aspect: anatomical structure

Genes expressed here (128):
- Mfap2 (microfibrillar-associated protein 2): (TS17, RNA in situ)
- Spint2 (serine protease inhibitor, Kunitz type 2): (TS17, RNA in situ)
- Sema5a (sema domain, seven thrombospondin repeats (type 1 and type 1-like), transmembrane domain (TM) and short cytoplasmic domain, (semaphorin) 5A): (TS17, RNA in situ)
- Cdon (cell adhesion associated, oncogene regulated): (TS17, RNA in situ) PMID:10974670
- Gpd1 (glycerol-3-phosphate dehydrogenase 1 (soluble)): (TS17, RNA in situ) PMID:21491542; (TS17, RNA in situ)
- Foxo1 (forkhead box O1): (TS17, knock-in reporter) PMID:21397048
- Ywhaq (tyrosine 3-monooxygenase/tryptophan 5-monooxygenase activation protein theta): (TS17, RNA in situ)
- Canx (calnexin): (TS17, RNA in situ)
- Gulp1 (GULP, engulfment adaptor PTB domain containing 1): (TS17, RNA in situ)
- Kit (Kit proto-oncogene receptor tyrosine kinase): (TS17, RNA in situ)
- Mtch2 (mitochondrial carrier 2): (TS17, RNA in situ)
- Foxp2 (forkhead box P2): (TS17, RNA in situ)
- Alx1 (ALX homeobox 1): (TS17, RNA in situ) PMID:9676189
- Septin9 (septin 9): (TS15, RNA in situ) PMID:12039034
- Emx2 (empty spiracles homeobox 2): (TS17, RNA in situ)
- Esr2 (estrogen receptor 2 (beta)): (TS17, RNA in situ) PMID:10330493
- Ctnnb1 (catenin beta 1): (TS19, immunohistochemistry) PMID:17654715
- Hdgfl3 (HDGF like 3): (TS17, RNA in situ)
- Arl1 (ADP-ribosylation factor-like 1): (TS17, RNA in situ)
- Pou3f3 (POU domain, class 3, transcription factor 3): (TS17, RNA in situ) PMID:21491542
- Cux1 (cut-like homeobox 1): (TS21, RNA in situ) PMID:8840273
- Unc5cl (unc-5 family C-terminal like): (TS17, RNA in situ)
- Prickle2 (prickle planar cell polarity protein 2): (TS17, RNA in situ)
- Rdh5 (retinol dehydrogenase 5): (TS16, RNA in situ) PMID:9539749; (TS18, RNA in situ) PMID:9539749
- Ccne2 (cyclin E2): (TS17, RNA in situ); (TS17, RNA in situ) PMID:21491542
- Cdh1 (cadherin 1): (TS15, immunohistochemistry) PMID:32020708
- Hoxa10 (homeobox A10): (TS20, RNA in situ) PMID:7862151
- Gja1 (gap junction protein, alpha 1): (TS17, RNA in situ)
- Rad23b (RAD23 homolog B, nucleotide excision repair protein): (TS17, RNA in situ)
- Kmt2a (lysine (K)-specific methyltransferase 2A): (TS19, immunohistochemistry) PMID:27396339
- Rhoa (ras homolog family member A): (TS17, RNA in situ) PMID:21491542; (TS17, RNA in situ)
- Pax8 (paired box 8): (TS17, RNA in situ) PMID:21491542
- Lhx1 (LIM homeobox protein 1): (TS17, RNA in situ) PMID:7909459; (TS17, RNA in situ); 1 more
- Podxl (podocalyxin-like): (TS17, RNA in situ)
- Lims1 (LIM and senescent cell antigen-like domains 1): (TS17, RNA in situ)
- Tgfbi (transforming growth factor, beta induced): (TS17, RNA in situ)
- Nfs1 (nitrogen fixation gene 1 (S. cerevisiae)): (TS17, RNA in situ)
- Wt1 (WT1 transcription factor): (TS17, RNA in situ) PMID:8117616
- Tgfbr1 (transforming growth factor, beta receptor I): (TS17, RNA in situ); (TS17, RNA in situ) PMID:21491542
- Gata3 (GATA binding protein 3): (TS17, RNA in situ)
- Ndnf (neuron-derived neurotrophic factor): (TS17, RNA in situ)
- Cdh6 (cadherin 6): (TS17, RNA in situ)
- Max (Max protein): (TS17, RNA in situ)
- Mak16 (MAK16 homolog): (TS17, RNA in situ)
- Ide (insulin degrading enzyme): (TS17, RNA in situ)
- Entpd5 (ectonucleoside triphosphate diphosphohydrolase 5): (TS17, RNA in situ); (TS17, RNA in situ) PMID:21491542
- Ano1 (anoctamin 1, calcium activated chloride channel): (TS17, RNA in situ) PMID:21491542; (TS17, RNA in situ)
- Hoxb4 (homeobox B4): (TS17, immunohistochemistry) PMID:12736215
- Cthrc1 (collagen triple helix repeat containing 1): (TS17, RNA in situ)
- Stc1 (stanniocalcin 1): (TS19, immunohistochemistry) PMID:11146507; (TS20, RNA in situ) PMID:11146507; 1 more
- Nampt (nicotinamide phosphoribosyltransferase): (TS17, RNA in situ)
- Cldn6 (claudin 6): (TS17, RNA in situ)
- Paics (phosphoribosylaminoimidazole carboxylase, phosphoribosylaminoribosylaminoimidazole, succinocarboxamide synthetase): (TS17, RNA in situ)
- Cd83 (CD83 antigen): (TS17, RNA in situ)
- Svopl (SV2 related protein homolog (rat)-like): (TS17, RNA in situ)
- Kazn (kazrin, periplakin interacting protein): (TS17, RNA in situ)
- Col4a3 (collagen, type IV, alpha 3): (TS17, RNA in situ)
- Ywhab (tyrosine 3-monooxygenase/tryptophan 5-monooxygenase activation protein, beta polypeptide): (TS17, RNA in situ)
- Eno1 (enolase 1, alpha non-neuron): (TS17, RNA in situ)
- Mfap3 (microfibrillar-associated protein 3): (TS17, RNA in situ) PMID:21491542; (TS17, RNA in situ)
- Arl2bp (ADP-ribosylation factor-like 2 binding protein): (TS17, RNA in situ)
- Dkk1 (dickkopf WNT signaling pathway inhibitor 1): (TS17, RNA in situ); (TS17, RNA in situ) PMID:21491542
- Ywhae (tyrosine 3-monooxygenase/tryptophan 5-monooxygenase activation protein, epsilon polypeptide): (TS15, RNA in situ) PMID:7750640
- Prc1 (protein regulator of cytokinesis 1): (TS17, RNA in situ)
- Ddx21 (DExD box helicase 21): (TS17, RNA in situ)
- Fyttd1 (forty-two-three domain containing 1): (TS17, RNA in situ)
- Riok2 (RIO kinase 2): (TS17, RNA in situ)
- Kitl (kit ligand): (TS17, RNA in situ)
- Gopc (golgi associated PDZ and coiled-coil motif containing): (TS17, RNA in situ)
- Nphp1 (nephronophthisis 1 (juvenile) homolog (human)): (TS17, RNA in situ)
- Ccdc91 (coiled-coil domain containing 91): (TS17, RNA in situ); (TS17, RNA in situ) PMID:21491542
- Scnn1b (sodium channel, nonvoltage-gated 1 beta): (TS17, RNA in situ); (TS17, RNA in situ) PMID:21491542
- Mfap4 (microfibrillar-associated protein 4): (TS17, RNA in situ)
- 4933409K07Rik (RIKEN cDNA 4933409K07 gene): (TS17, RNA in situ)
- Tcn2 (transcobalamin 2): (TS17, RNA in situ); (TS17, RNA in situ) PMID:21491542
- Col4a2 (collagen, type IV, alpha 2): (TS17, RNA in situ)
- Pax2 (paired box 2): (TS15, RNA in situ) PMID:15196959; (TS17, immunohistochemistry) PMID:32020708; 2 more
- Pcnt (pericentrin (kendrin)): (TS17, RNA in situ); (TS17, RNA in situ) PMID:21491542
- Pcsk9 (proprotein convertase subtilisin/kexin type 9): (TS17, RNA in situ); (TS17, RNA in situ) PMID:21491542
- Itih5 (inter-alpha-trypsin inhibitor, heavy chain 5): (TS17, RNA in situ)
- Usp39 (ubiquitin specific peptidase 39): (TS17, RNA in situ)
- Ptprz1 (protein tyrosine phosphatase receptor type Z, polypeptide 1): (TS17, RNA in situ)
- Acox3 (acyl-Coenzyme A oxidase 3, pristanoyl): (TS17, RNA in situ)
- Dzip1 (DAZ interacting protein 1): (TS17, RNA in situ)
- Spred2 (sprouty-related EVH1 domain containing 2): (TS17, knock-in reporter) PMID:20882678
- Wnt4 (WNT family member 4): (TS17, RNA in situ) PMID:21491542; (TS17, RNA in situ) PMID:17452023; 1 more
- Nipsnap3b (nipsnap homolog 3B): (TS17, RNA in situ)
- Gzf1 (GDNF-inducible zinc finger protein 1): (TS21, immunohistochemistry) PMID:14522971; (TS22, immunohistochemistry) PMID:14522971
- Fbp1 (fructose bisphosphatase 1): (TS17, RNA in situ)
- Pdgfa (platelet derived growth factor, alpha): (TS17, RNA in situ) PMID:21491542; (TS17, RNA in situ)
- Dag1 (dystroglycan 1): (TS19, immunohistochemistry) PMID:17676646
- Calb1 (calbindin 1): (TS17, immunohistochemistry) PMID:1286620
- Pcdh19 (protocadherin 19): (TS17, RNA in situ)
- Vangl2 (VANGL planar cell polarity 2): (TS19, immunohistochemistry) PMID:16962386; (TS17, immunohistochemistry) PMID:16962386
- Tfap2a (transcription factor AP-2, alpha): (TS19, RNA in situ) PMID:1989904
- Esr1 (estrogen receptor 1 (alpha)): (TS20, RNA in situ) PMID:10330493; (TS22, RNA in situ) PMID:10330493
- Cd2ap (CD2-associated protein): (TS17, RNA in situ)
- Col9a1 (collagen, type IX, alpha 1): (TS17, RNA in situ) PMID:21491542
- Igdcc3 (immunoglobulin superfamily, DCC subclass, member 3): (TS17, RNA in situ)
- Loxl1 (lysyl oxidase-like 1): (TS17, RNA in situ)
- Mecom (MDS1 and EVI1 complex locus): (TS20, RNA in situ) PMID:1893871
- Sall1 (spalt like transcription factor 1): (TS17, RNA in situ)
- Myo15b (myosin XVB): (TS17, RNA in situ)
- Psd2 (pleckstrin and Sec7 domain containing 2): (TS17, RNA in situ)
- Ptp4a2 (protein tyrosine phosphatase 4a2): (TS17, RNA in situ)
- Wnt9b (WNT family member 9B): (TS19, RNA in situ) PMID:18364260
- Usp9x (ubiquitin specific peptidase 9, X chromosome): (TS17, RNA in situ)
- Rgs5 (regulator of G-protein signaling 5): (TS17, RNA in situ)
- Plpp3 (phospholipid phosphatase 3): (TS20, knock-in reporter) PMID:19123136; (TS20, RNA in situ) PMID:19123136
- S1pr3 (sphingosine-1-phosphate receptor 3): (TS17, RNA in situ)
- Plet1 (placenta expressed transcript 1): (TS17, RNA in situ)
- Bmal2 (basic helix-loop-helix ARNT like 2): (TS17, RNA in situ)
- Pcyox1 (prenylcysteine oxidase 1): (TS17, RNA in situ)
- Pnpla6 (patatin-like phospholipase domain containing 6): (TS18, RNA in situ) PMID:10640712
- Psmc2 (proteasome (prosome, macropain) 26S subunit, ATPase 2): (TS17, RNA in situ)
- Srrd (SRR1 domain containing): (TS17, RNA in situ)
- Lama1 (laminin, alpha 1): (TS17, RNA in situ); (TS17, RNA in situ) PMID:21491542; 1 more
- Gtf2f1 (general transcription factor IIF, polypeptide 1): (TS17, RNA in situ)
- Rps6ka6 (ribosomal protein S6 kinase A6): (TS17, RNA in situ); (TS17, RNA in situ) PMID:21491542
- Bmp7 (bone morphogenetic protein 7): (TS17, RNA in situ) PMID:7605753
- Ret (ret proto-oncogene): (TS22, immunohistochemistry) PMID:14522971; (TS21, immunohistochemistry) PMID:14522971
- Wfdc2 (WAP four-disulfide core domain 2): (TS17, RNA in situ)
- Sae1 (SUMO1 activating enzyme subunit 1): (TS17, RNA in situ)
- Lamb1 (laminin B1): (TS17, RNA in situ) PMID:21491542; (TS17, RNA in situ)
- Tshz3 (teashirt zinc finger family member 3): (TS17, RNA in situ)
- Acaa1b (acetyl-Coenzyme A acyltransferase 1B): (TS17, RNA in situ); (TS17, RNA in situ) PMID:21491542
- Grhl1 (grainyhead like transcription factor 1): (TS17, RNA in situ)
- Bgn (biglycan): (TS17, RNA in situ)

Further genes annotated to more specific terms (142):
Aard, Ackr3, Adam12, Adamts19, Aff3, Aldh1a2, Anxa11, Apcdd1, Atp5mc1, Axin2, Bacc1, Bmp2, C1qa, C4b, Calcb, Cbln4, Cd24a, Cd99l2, Cdh11, Cdh4, Cdkn1a, Clp1, Cltrn, Col18a1, Col23a1,
Col2a1, Col3a1, Col5a2, Col6a1, Col6a3, Col9a3, Cpb2, Csrp1, Cyp11a1, Ddr2, Defb19, Dlx5, Dnajc15, Dnmt1, Dtna, Egfl6, Egr1, Emid1, Emilin1, Enc1, Enpep, Exo1, Fbn2, Fgf15, Fgf9,
Fgfr2, Fst, Fut4, Gata2, Gata4, Greb1, Gria4, Hbb-bh1, Hhip, Hoxb8, Hoxc10, Hoxc11, Hsd3b1, Igfbp2, Igfbp7, Itga4, Itga9, Kdm1a, Kif5c, Kpna2, Lbx2, Lef1, Lgals1, Lhx9, Lix1l,
Ltbp1, M1ap, Mbtps1, Mc2r, Meg3, Meiob, Met, Mro, Mrpl52, Mrps23, Msx2, Mup11, Mybpc1, Myot, Ngfr, Niban1, Npnt, Nr0b1, Nr2f2, Nr5a1, Ofd1, Olfml3, Osr2, P4ha1, Pdgfra,
Pid1, Pmaip1, Prdm1, Prokr2, Ptgds, Qki, Rbp1, Ren1, Rif1, Scarb1, Serpina5, Serpine2, Shh, Slc27a2, Slc2a3, Slc3a1, Slc6a20b, Slc9a2, Smoc2, Sostdc1, Sox17, Sox9, Spdya, Spry2, Star,
Synpo, Tagln, Tcf21, Tdrkh, Tgm5, Tmem147, Trim37, Trps1, Uchl1, Vnn1, Wif1, Wnt5a, Wnt7b, Xist, Zfpm2, Zfy1, Zfy2

Identifier: EMAPA:27591
Parent terms: part of nephric duct; part of mesonephros
Child terms with annotated genes: nephric duct of male, mesonephric portion (161); nephric duct of female, mesonephric portion (67)
